cell adhesion involved in single-species biofilm formation
Candida albicans SC5314, Gene Ontology annotations

The attachment of a cell to a solid substrate, via cell adhesion molecules, during the formation of a biofilm composed of microorganisms of the same species.

Identifier: GO:0043709
Parent terms: is a cell adhesion involved in biofilm formation; part of single-species submerged biofilm formation
Child terms with annotated genes: cell adhesion involved in single-species biofilm formation in or on host organism (1)
Aspect: biological process
Evidence codes: IBA biological aspect of ancestor; IMP mutant phenotype

Genes annotated directly (21):
- ACE2 (DNA-binding transcription factor): acts upstream of or within, IMP PMID:15255906; IMP PMID:22359502
- ADA2 (chromatin-binding transcription regulator): acts upstream of or within, IMP PMID:22359502
- AHR1 (Zn(II)2Cys6 transcription factor AHR1): acts upstream of or within, IMP PMID:21299649
- ALS1 (adhesin factor ALS1): acts upstream of or within, IMP PMID:17510860; IMP PMID:22359502 | involved in, IBA
- ALS2 (Als2p): involved in, IBA
- ALS3 (adhesin ALS3): acts upstream of or within, IMP PMID:17510860; IMP PMID:18683080 | involved in, IBA
- ALS4 (Als4p): involved in, IBA
- ALS5 (Als5p): acts upstream of or within, IMP PMID:17510860 | involved in, IBA
- ALS6 (Als6p): acts upstream of or within, IMP PMID:17510860 | involved in, IBA
- ALS7 (Als7p): acts upstream of or within, IMP PMID:17510860 | involved in, IBA
- ALS9 (flocculin): acts upstream of or within, IMP PMID:17510860 | involved in, IBA
- CYR1 (adenylate cyclase): acts upstream of or within, IMP PMID:21829325
- DEF1 (Def1p): acts upstream of or within, IMP PMID:21512583
- DSE1 (Dse1p): acts upstream of or within, IMP PMID:21760783
- MP65 (putative family 17 glucosidase): acts upstream of or within, IMP PMID:21575184
- PDE2 (3',5'-cyclic-nucleotide phosphodiesterase): acts upstream of or within, IMP PMID:21829325
- PGA1 (Pga1p): acts upstream of or within, IMP PMID:20406396
- RAS1 (Ras family GTPase): acts upstream of or within, IMP PMID:21829325
- RBT5 (Rbt5p): acts upstream of or within, IMP PMID:23563485
- SPF1 (ion-transporting P-type ATPase): acts upstream of or within, IMP PMID:23731904
- TPK2 (cAMP-dependent protein kinase catalytic subunit): acts upstream of or within, IMP PMID:21829325

Further genes annotated to more specific terms (1):
- HWP1 (adhesin factor HWP1)
